Organism: Homo sapiens
Source: Enrichr library ProteomicsDB 2020
Set type: proteins with high abundance in a cell line or tissue by mass spectrometry
Resource: https://www.proteomicsdb.org/

Genes (230):
SNX14, MARCKS, NDEL1, STRA6, PLXNA3, RBSN, SUN1, RPS8, PRDX2, TUBB2B, CBFA2T2, PLXNA2, PAFAH1B2, TUBB8, ITGB8, TFPI2, NRCAM, ATP1A3, GNAO1, H1-10, ITGA1, TUBB3, KIF3C, FSCN1, TSEN2,
USP40, TRERF1, VGF, SIK2, POLI, CHGB, ILF2, ACLY, EEF1A2, UBN2, WDR54, FAM50A, CBLB, SREBF2, NDUFAF1, PRCP, TNRC6C, RGL2, NME1, XPR1, SIGMAR1, RPL14, PANX1, FBXO11, BCOR,
IRS2, TMEM43, NUDT5, MTRF1L, CTPS1, DHX15, CPNE8, H4C9, MIF, SNX7, SLC7A2, TBX3, CYB5A, METAP2, COLGALT1, HMBOX1, EEF1E1, LSM5, MANSC1, ROMO1, VHL, NAP1L5, RUFY3, ASPM, ZBTB2,
TNRC18, CLN3, DPYSL2, RPS10, GAP43, ARVCF, MACROD1, LARP6, MAPK8IP3, DCD, CINP, CYB561, HNRNPH1, PICK1, LDHB, CEP44, SMUG1, KDM6A, IPO7, FBXO45, FUS, MYO1B, VARS1, EIF2S1, LYST,
CSE1L, SYNPO2, SPC24, CASZ1, KIF21A, TMEM33, ICA1, ALG3, GTF2IRD1, PHF21A, ISOC1, L1CAM, MAP1B, FAAP100, PDSS2, RPS20, NAPB, STON2, CORO2A, CNTN1, DUSP12, PHF12, OGDHL, LIMCH1, LPIN1,
LUC7L, SETD5, CSPP1, NDUFA5, BARD1, AKT3, CDAN1, MPST, UCHL1, SRP9, EPC1, GNG4, RBM39, FCER1G, PPIA, DDC, SIRAL2, CASP3, LMTK2, ANTXR2, GNB2, TTC21B, SEC61G, RAB3A, WASF1,
ADAT1, DOLPP1, TPCN1, ABCB1, RPS27, RAD23B, ALKBH8, PCGF3, FSD1, RBP1, ABCB6, HSP90AB2P, POFUT4, COX6A1, KLHL22, NCAPD3, TTC5, COX20, CKB, NCAM1, TMT1A, PDLIM5, CTNNA2, RPL27, PSMB5,
ENO2, THY1, ASF1A, HIKESHI, CRMP1, SYT1, SCG2, SNX24, METTL2B, ARL6, DDX17, PLAT, STARD13, ABCA3, CCDC126, GDPD1, SENP6, C2orf72, VPS54, PODXL2, SNRPE, HNRNPD, RPL27A, PFDN2, MAOA,
AMOTL1, NDFIP1, HSD17B11, ACE, DHX9, AHDC1, PABPN1, TUBAL3, FBXL15, EVI5, DIABLO, GPSM1, HNRNPH3, ARHGAP39, PTK2, NEFL, YWHAQ, EIF3M, LATS1, H1-5, NEFM, INA, RPL30, HNRNPK, HNRNPDL,
DLAT, BCAS2, GAL, REST, MXRA7

Gene set: Neuroblastoma SK-N-BE BTO:0002696 48h P003963-1
